Organism: Homo sapiens
Source: miEAA, GO Annotations indirect mature

microRNAs (3):
- hsa-miR-149-5p
- hsa-miR-375-3p
- hsa-miR-9-5p

microRNA set: mannosylation (GO:0097502)
